Ppp4r2
Mus musculus, miEAA, miRTarBase mature

microRNAs (12):
- mmu-miR-410-3p
- mmu-miR-344e-3p
- mmu-miR-875-3p
- mmu-miR-223-3p
- mmu-miR-200a-3p
- mmu-miR-669n
- mmu-miR-592-5p
- mmu-miR-3085-3p
- mmu-miR-141-3p
- mmu-miR-3064-5p
- mmu-miR-344d-3p
- mmu-miR-3079-5p
